Organism: Gallus gallus
Source: Gene Ontology annotations
Aspect: biological process
Evidence codes: IEA electronic annotation; ISS sequence or structural similarity

Genes annotated directly (2):
- SLC1A4 (solute carrier family 1 member 4): involved in, IEA
- SLC38A2 (solute carrier family 38 member 2): involved in, ISS

GO term: L-serine import across plasma membrane
The directed movement of L-serine into a cell.
Identifier: GO:1903812
Synonyms: L-serine import into cell
Parent terms: is a L-serine transport; is a serine import across plasma membrane; is a L-alpha-amino acid transmembrane transport
